GO term: protein-containing complex assembly
Species: Danio rerio
Database: Gene Ontology annotations
Description: The aggregation, arrangement and bonding together of a set of macromolecules to form a protein-containing complex.
Identifier: GO:0065003
Synonyms: cellular protein complex assembly
Parent terms: is a cellular component assembly; is a protein-containing complex organization
Child terms with annotated genes: MHC protein complex assembly (11); peptide antigen assembly with MHC protein complex (11); tubulin complex assembly (4); signal complex assembly (2); NADH dehydrogenase complex assembly (20); COP9 signalosome assembly (2); synaptic vesicle priming (9); cytochrome complex assembly (25); protein-RNA complex assembly (79); myosin filament assembly (4); mitochondrial respiratory chain complex assembly (53); integrin activation (2); respiratory chain complex II assembly (4); SNARE complex assembly (2); TCR signalosome assembly (1); proteasome assembly (9); pore complex assembly (7); COPII vesicle coat assembly (2); clathrin coat assembly (10); chaperone-mediated protein complex assembly (10); protein polymerization (24); protein complex oligomerization (87); kinetochore assembly (12); radial spoke assembly (2); protein-DNA complex assembly (42); protein-lipid complex assembly (1); proton-transporting two-sector ATPase complex assembly (5); mitochondrial outer membrane translocase complex assembly (1); axonemal dynein complex assembly (26); voltage-gated calcium channel complex assembly (1); DNA repair complex assembly (1); canonical inflammasome complex assembly (1); integrator complex assembly (1); heterotrimeric G-protein complex assembly (1); eukaryotic translation initiation factor 2 complex assembly (1); TORC1 complex assembly (2)
Aspect: biological process
Further genes annotated only to more specific terms: 402
Evidence codes: IEA electronic annotation; IPI physical interaction

Genes annotated directly (7):
- atpaf1 (ATP synthase mitochondrial F1 complex assembly factor 1): involved in, IEA
- cdk9 (cyclin dependent kinase 9): acts upstream of or within, IPI with cdk9, hexim1, ccnt1 PMID:31183407
- drc1 (dynein regulatory complex subunit 1 homolog (Chlamydomonas)): involved in, IEA
- gdnfa (glial cell derived neurotrophic factor a): acts upstream of or within, IPI with gdnfa, gfra1a PMID:29889908; IPI with gdnfa, gfra1a, ret PMID:29889908
- gfra1a (gdnf family receptor alpha 1a): acts upstream of or within, IPI with gdnfa, gfra1a PMID:29889908; IPI with gdnfa, gfra1a, ret PMID:29889908
- hexim1 (HEXIM P-TEFb complex subunit 1): acts upstream of or within, IPI with cdk9, hexim1, ccnt1 PMID:31183407
- pkd2 (polycystic kidney disease 2): acts upstream of or within, IPI with cdk9, hexim1, ccnt1 PMID:31183407
